Organism: Mus musculus
Source: Alliance of Genome Resources disease annotations
Evidence codes: IEA electronic annotation

Associated genes (3):
- Hap1 (huntingtin-associated protein 1): implicated via orthology, IEA based on trak-1 (Cel)
- Trak1 (trafficking protein, kinesin binding 1): implicated via orthology, IEA based on TRAK1 (Hsa), trak-1 (Cel)
- Trak2 (trafficking protein, kinesin binding 2): implicated via orthology, IEA based on trak-1 (Cel)

Disease: developmental and epileptic encephalopathy 68
A developmental and epileptic encephalopathy characterized by progressive development of seizures starting in infancy, developmental delay, axial hypotonia, spasticity of the limbs, clonus, and cortical atrophy that has material basis in homozygous or compound heterozygous mutation in the TRAK1 gene on chromosome 3p22.1.
Identifier: DOID:0112204
Synonyms: DEE68; early infantile epileptic encephalopathy 68; EIEE68; TRAK1-RELATED CONDITION
Parent terms: is a early infantile epileptic encephalopathy; is a autosomal recessive disease; is a developmental and epileptic encephalopathy
